GO term: positive regulation of CD8-positive, alpha-beta T cell extravasation
Species: Canis lupus familiaris
Database: Gene Ontology annotations
Description: Any process that activates or increases the frequency, rate or extent of CD8-positive, alpha-beta T cell extravasation.
Identifier: GO:2000451
Parent terms: is a positive regulation of T cell extravasation; is a regulation of CD8-positive, alpha-beta T cell extravasation
Regulates: positively regulates CD8-positive, alpha-beta T cell extravasation
Child terms with annotated genes: positive regulation of CD8-positive, alpha-beta cytotoxic T cell extravasation (1)
Aspect: biological process
Evidence codes: IEA electronic annotation

Genes annotated directly (1):
- CCR2 (C-C motif chemokine receptor 2): involved in, IEA

Further genes annotated to more specific terms (1):
- FADD (Fas associated via death domain)
